Gene set: tbp
Organism: Homo sapiens
Source: Harmonizome dataset GeneRIF Biological Term Annotations
Set type: biological term
Association: gene-biological term associations from literature-supported statements describing functions of genes
Measurement: association by literature curation
A total blood protein measurement is a quantification of protein in a blood sample. It is used as a marker for disease and nutrition. It is performed in the liquid portion of blood and typically measures albumin and globulin. (Experimental Factor Ontology, EFO_0004536)

Genes (26):
AHR, BRF1, BRF2, BTAF1, DR1, DRAP1, ELK1, FOS, GTF2B, HBG1, HMBS, JUN, LAMTOR5, MAPK8, MAPK9, MIR146A, NF1, NFYA, NRL, PSMC3, PUM1, SUPT16H, TAF1, TBP, TBPL1,
ZNF76
